Set: ommatidial rotation (GO:0016318)
Species: Drosophila melanogaster
Database: FlyEnrichr library GO Biological Process GeneRIF
Set type: genes linked to the term through PubMed papers that mention both

Genes (11):
- ec (echinus)
- emc (extra macrochaetae)
- fz (frizzled)
- miple1 (midkine and pleiotrophin 1)
- nmo (nemo)
- pk (prickle)
- sano (serrano)
- sca (scabrous)
- svp (seven up)
- Ten-m (Tenascin major)
- Vang (Van Gogh)
